Compound: IPP/CNRS-A017
Species: Homo sapiens
Database: Probes & Drugs

Targets (6):
- ABAT (4-aminobutyrate aminotransferase): biochemical pActivity 5.68
- ADRA1D (adrenoceptor alpha 1D): biochemical pActivity 5.39
- ADRB3 (adrenoceptor beta 3): biochemical pActivity 5.28
- DHODH (dihydroorotate dehydrogenase (quinone)): inhibitor; biochemical pActivity 7.6; cellular pActivity 7.7
- SLC6A4 (solute carrier family 6 member 4): biochemical pActivity 5.0
- TMEM97 (transmembrane protein 97): biochemical pActivity 6.23
